Organism: Homo sapiens
Source: ChEA3 tissue library, retina
Content: genes co-expressed with the factor in samples of this tissue

Co-expressed genes (299):
CCNA1, CUX2, TEKT2, SCUBE3, PTF1A, ZHX2, MACROH2A2, DTX4, TRIM45, TUBA1A, PAX6, AGPAT4, ZFTA, TEKT1, ATP6V1B1, ZIC2, FGFBP3, TOX, MEX3A, CXCR4, COL9A1, LRRN3, TMSB15A, LGR5, CNIH2,
SLC7A3, SOX2, RNF10P1, BCL7A, RIMS3, PTPRO, NKAIN1, CEP41, NASP, CNR1, TRIM24, WDR48, FXYD6, MARCKSL1, TRIM71, PLXNC1, NWD2, GLI1, RBM4B, SORCS1, TAC1, NECAB2, COL2A1, FNBP1L, TFDP2,
JAKMIP2, FZD5, STMN1, RP11-248C1.3, HNRNPA1, ADGRA1, RNF175, VANGL2, STMN2, TMTC4, TMEM178A, TMTC2, ENKUR, NES, EFS, FSTL4, WDR19, CACNG4, CHD4, TMEM169, VASH2, CIMIP1, DPYSL5, FNDC5, MAPK8,
DNMT3B, ATOH7, MYB, AIF1L, CCDC34, ZNF300, SEMA6A, TUBB, TUBB2B, FYN, TENM4, DMTF1, XPR1, ADGRL2, ARHGEF26, RBM17, TSTD2, PBX2, PRSS45P, CDH20, KCNMB4, TMEM218, ZSCAN9, GREB1, SLC4A8,
ATAT1, PLEKHG1, LPAR2, GPR161, SESTD1, REEP1, ERV3-1, MLN, BARHL2, ARHGAP21, MSH5-SAPCD1, KIAA0408, LRRC55, PDE7A, RNF144A, SEMA6C, TTC14, RCBTB2, TFAP2D, PCGF3, ZNF662, NR2E1, MSANTD3-TMEFF1, CBLN2, ZNF22,
ISLR2, ZNF311, NSG1, PTMA, GAP43, STOX2, CTC-278L1.1, MVB12B, ATXN7L2, HNRNPDL, ARGLU1, DLL1, ZIC5, ZBTB12, SBK1, HMGCR, SMIM18, NAALAD2, FBN3, WASF1, S1PR3, PRSS46P, CCDC14, PTPRD, KIF5C,
PURG, CPAP, ZNF117, C2CD5, PRRT2, ADGRA3, PSD2, RP11-96L14.8, NEK3, ADAMTS18, HNRNPA1L2, NHLH2, SOX11, GNG2, TENM3, NAA40, SPAG17, MTMR9LP, SCN3A, GRIA2, RP11-798K23.5, CCNL2, GRIP1, MAPK15, MTERF2,
STX7, ZC2HC1A, NCAN, RP11-385J1.3, ADAM11, ZNF248, RSPH9, RBM5, NOVA2, POU6F2, SPSB4, POGZ, RIMKLB, TMEM121B, GTF2IP1, CDC7, RP3-403A15.5, EPHA5, GPR173, HCN3, SRGAP3, HNRNPA0, HEY1, SHD, PCDHB15,
NXF4, CD200, KIDINS220, ZIC3, KLHL14, NAGK, IRX2, ZBTB39, DNAI2, LMNB1, FAM131B, ZSWIM5, DACH2, MAB21L1, CRMP1, SLIT1, ZNF84, ZFP62, POU2F2, ISL1, CLVS1, CRABP1, DYNC1I2, CCDC188, LUC7L,
FEZF2, CLK2, EZH2, METTL3, RP11-551L14.8, ARHGAP33, CRACD, ELAVL2, KLF7, KLHL1, CALM2, PLPPR1, RFPL4B, ACTL6B, WDR27, EBF3, MLLT11, HMGN2P15, NUDT11, CHRNB3, BCHE, MTNR1A, BHMT, PRDM13, NBPF12,
STMN4, E2F5, LMBR1L, ADAM1A, SEPHS1, PKIA, MUM1, TEX14BP, NXF2B, PTCH1, LRFN5, MAGED4B, SMARCD1, CGN, ONECUT2, PGM2L1, SFPQ, ODF2, SEZ6L, YPEL1, CNOT10, MEIS1, HDAC2, ZNF711, MAP3K7,
HMGB3, UBTD2, HMGCS1, AGER, ELAVL3, TMSB15B, CLK1, NCAM1, NPY5R, CPXM1, PABPN1, ATL1, RALGDS, TIA1, RCOR2, ASXL3, MED28, NUP210P3, ARK2C, TNKS, PLXNA2, SLC18A2, GTF2IP4, SENP7

Transcription factor: FOXN4 (forkhead box N4)
